Disease: colon adenoma
Species: Drosophila melanogaster
Database: Alliance of Genome Resources disease annotations
Description: A colonic benign neoplasm that has material basis in epithelial tissue with glandular origin.
Identifier: DOID:0050912
Parent terms: is a colonic benign neoplasm; is a adenoma
Evidence codes: IEA electronic annotation

Associated genes (6):
- Tet (Ten-Eleven Translocation (TET) family protein): marker via orthology, IEA based on TET2 (Hsa)
- Rac2 (Rac2): marker via orthology, IEA based on RAC1 (Hsa)
- CycD (Cyclin D): marker via orthology, IEA based on CCND1 (Hsa), CCND2 (Hsa)
- CG2201 (uncharacterized protein): marker via orthology, IEA based on CHKA (Hsa)
- Rac1 (Rac1): marker via orthology, IEA based on RAC1 (Hsa)
- Axn (Axin): marker via orthology, IEA based on AXIN2 (Hsa)
